microRNA set: TRAP1
Species: Homo sapiens
Database: miEAA, NPInter mature

microRNAs (13):
- hsa-miR-1180-3p
- hsa-miR-149-3p
- hsa-miR-16-1-3p
- hsa-miR-186-3p
- hsa-miR-193b-3p
- hsa-miR-25-3p
- hsa-miR-324-3p
- hsa-miR-331-3p
- hsa-miR-342-3p
- hsa-miR-361-3p
- hsa-miR-455-3p
- hsa-miR-615-3p
- hsa-miR-769-3p
